microRNA set: regulation of macrophage activation (GO:0043030)
Species: Mus musculus
Database: miEAA, GO Annotations mature

microRNAs (1):
- mmu-miR-155-5p
